# Nucleus

Organism: Homo sapiens
Source: Harmonizome dataset COMPARTMENTS Experimental Protein Localization Evidence Scores 2025
Set type: cellular component
Association: protein-cellular component associations by integrating evidence from experimental studies
Measurement: association by data aggregation

A membrane-bounded organelle of eukaryotic cells in which chromosomes are housed and replicated. In most cells, the nucleus contains all of the cell's chromosomes except the organellar chromosomes, and is the site of RNA synthesis and processing. In some species, or in specialized cell types, RNA metabolism or DNA replication may be absent. (Gene Ontology, GO_0005634)

Genes (1000):
SRRM1, RRP1B, SON, SF3A1, KHDRBS1, SCAF4, HNRNPM, SLTM, THRAP3, TAF15, TRIM28, NASP, NOLC1, NONO, HNRNPC, KHSRP, LUC7L3, PPM1G, ADPRS, PRPF19, SARNP, TPR, GATAD2A, TMPO, CREB1,
TKT, KRI1, UTP6, GNL2, QRICH1, EBNA1BP2, SMARCC1, PPP1R8, SAFB, GPKOW, DUT, RBM12, PPP4R3B, HDAC1, CMTM2, PDS5A, SFPQ, JUN, MTA2, HDGF, HNRNPUL1, CCNT1, RALY, FTSJ3, RBM26,
KIF20A, HNRNPA0, HNRNPK, IRF2BPL, PES1, DDX56, NPAT, PRPF4, DAND5, BRD4, KIF4B, KIF4A, HNRNPU, PRPF40A, ARGLU1, FIP1L1, DDX42, DDX50, NUMA1, FAM135B, SCAF8, MCM4, PDS5B, TET2, HBP1,
SOX9, NOP58, EXOC4, API5, DNMT3A, SART1, SNW1, BARHL2, NELFA, CFAP410, RECQL, ATF7IP, CFAP97, ZC3H18, U2AF2, SERTAD2, TCOF1, SUPT5H, MKI67, CHAMP1, SNRPC, EZHIP, HELQ, CRYBG2, CWC25,
BCLAF1, ZNF507, NIFK, MAML1, EWSR1, RBBP6, SMTN, GNL3, RPS6KA5, SERTAD4, DNAJC9, DHX9, GFM2, UBTF, CTBP1, RAD21, POLM, RBM38, SIK3, CRTC2, SRSF6, CDX2, MSL1, CIC, ANLN,
YLPM1, POLR2F, CCDC12, SCAF11, RBM5, NCBP2, JPH4, NPM1, SETD1A, ARID1A, XRCC1, TAF11, RAMAC, SMARCC2, HNRNPR, ABL1, FNDC1, PWWP2B, DDX5, SMCR8, ARHGEF40, MIER1, CCDC137, SCRN2, GABPA,
ZNF800, HDGFL2, DNAJC5, MEF2C, RAD51, MCRS1, PROX1, ZNF148, GINM1, NUP153, RSL24D1, HEXIM1, ADNP, PM20D1, PRCC, CWC27, RSBN1L, FGFR4, NACC1, CHTOP, SUGP2, GTF2I, NOL8, EMD, ZNF317,
TMA16, MEF2D, EP300, IRF2, NOP16, SURF2, PHACTR3, TICRR, PPHLN1, RARB, PBX1, SRSF7, FCER2, MORF4L1, CPLANE2, PPP1R13B, CBLL1, WRNIP1, THAP4, RBM27, RBM15B, TBL3, THOC1, KIAA0586, USP36,
LRRC23, JUND, BMS1, MTA1, TAB1, LTV1, PPIL4, BYSL, RAD23B, PHF3, WAPL, QKI, ANAPC11, MPHOSPH10, POLR1F, INTS12, SPAG7, ESF1, EYA3, ZNF326, WDR27, MCPH1, ZBTB2, TMEM98, PARN,
PHF20L1, USF3, PSMD7, XPO5, NOM1, RGMA, AKAP8L, BPGM, TRIM52, IFI16, CCDC174, MGMT, REXO1, CREBBP, TMEM94, RBM6, CBX5, DMXL1, AMPD3, SIN3A, POLR2A, DDIT3, FUBP1, ILF2, BPNT1,
SLC35F4, ANAPC2, TRMT44, NR5A2, RBM25, ZFR2, GTF3C6, CALHM3, ZNF544, TPGS2, CDHR3, FAM50A, HDAC9, RSL1D1, SECISBP2L, ZNF3, BRD1, ZSCAN1, SUPT20H, SRRM2, CITED2, LMNB1, FUS, SMARCE1, TSPAN18,
HSF4, ZNF470, UBE4A, NOC2L, NOP56, TESK2, PTBP1, RBM8A, NUDT22, SUGP1, SERHL2, ETV4, NAALAD2, TSHZ1, URB1, SGTA, RPUSD3, SLC67A2, LFNG, TNFAIP1, CSE1L, PSIP1, LBR, RNF169, BLZF1,
DDX41, NUP54, SYCP2L, NSMAF, SCG2, WDR81, RBM10, ZNF584, AKAP8, RBBP7, POMP, ZNF280A, SIM2, BARX2, HIVEP3, DDX17, DDX18, PAPOLA, ZMYM3, SF3B6, GPX7, PPP4R3A, BICRA, GARIN5A, H3-4,
H3C7, VCF2, CHD1L, BICRAL, ASXL2, VHL, ELOF1, SAAL1, CELF1, ZBTB11, CCDC59, NUP35, NUP50, PELP1, SMARCB1, NLRP10, PPIG, RARS1, SMAD3, CDC45, CEP63, CLOCK, FBXO34, FKBP4, ELMOD1,
RPS6KB1, ZNF574, ZNF821, TNKS, RAD9A, HS6ST2, FOXP1, TAF1, DCAF11, TNFAIP8, WTAP, RACGAP1, GMEB1, TOX2, NSMCE4A, RAD17, ZFTRAF1, KRR1, AKAP4, SUB1, MEIS1, POGZ, CENPQ, RBM33, CAPN14,
TOR1AIP1, DCXR, CCDC86, PUF60, ZCCHC7, RNF208, OBSCN, ZCCHC8, TBP, MRE11, LRRC71, MORC3, KAT6A, POLR1G, ZNF687, COPS3, ARMCX3, CWC22, NKTR, TTF1, SYMPK, MSH6, TCF20, RCC1, DPF2,
PHF20, CUL4B, ATG2B, UBA1, SRRT, FOXO3, CDKL5, POLR3E, GPATCH4, PMEPA1, METTL17, SYAP1, GADL1, DNAI1, USP24, WWTR1, UHRF2, MCM6, BBS7, RBM48, ZNF655, BCORL1, PPP4R2, PDZD2, ZNF638,
CEBPE, FKBP5, POLDIP3, ERCC5, HADH, GPATCH1, LRRC41, EXOSC9, BOC, TCEANC, IFRD2, MLF2, MAX, RESF1, RGN, SP2, SETDB1, ZC3H14, NUP188, ZC3H4, RRM2B, GARIN2, CCAR1, KIF1C, CCNL1,
WIPF2, KNL1, ALPK2, MCMBP, KNOP1, FADD, BTNL8, DDX1, ZFHX3, POLR3C, POLN, UBA3, SRSF11, EPG5, ACY1, ZNF142, BUB3, ATP6V1E1, RFC5, PYURF, POLR3B, HDAC6, RARG, NOP2, FBXO32,
WDHD1, SETMAR, TARBP1, SUN2, USP22, FOXP3, CDC25C, NOL10, CSTF2, WRN, METTL14, FBXL4, RNASE3, FAM9B, INTS8, CCDC136, BRF2, RNF2, ZNF695, MKX, HIBADH, ARHGEF10, EML3, NCOR1, SNRPA1,
CRBN, CELF3, U2AF1, FBXO44, TBL1XR1, SF3A3, FMR1NB, ACTL6B, ALDOB, MRTFB, ESS2, LHFPL6, ODAD3, H2AC4, FOSL2, MRPS30, NSFL1C, LYST, ZNF789, TARDBP, BPTF, POLR2I, PPIL2, UBXN7, RANBP3,
PTPDC1, DNAJB6, SAMD15, ZNF76, SYNE2, DDX24, IWS1, POGLUT2, CTDP1, CD2, NELFCD, NTAQ1, VEZF1, SCML1, WBP11, MSRA, SKAP2, XRCC5, PSMD4, TADA2B, GNAS, ZNF830, SP3, FBXO38, KIF20B,
TAF5, COASY, UBR2, ANKRD40, CASP1, SETD5, TCF7L1, CDC27, KDF1, NR3C1, RNASE12, TM2D1, PCM1, MCM3, LCORL, RGS3, SYNJ2, PALB2, STAC3, MCM7, TBC1D22B, TYW2, EIF4H, RFC2, IP6K1,
USP35, CCAR2, ODF2L, MUS81, NANS, CGRRF1, YAF2, RBFOX2, IBTK, INTS6, BRCA2, ZSCAN20, TDRD3, SNRNP27, DNTTIP2, PQBP1, RALGPS2, MEOX1, FBXW11, PAK1IP1, SMC5, TMOD2, PLPP4, ZDBF2, WDR74,
SBNO1, CELF2, SPATA31F1, TNRC18, GPR132, PLK4, PSMB2, SORBS2, EPHA6, MORC4, PFKFB3, SH3RF2, MAMDC4, EFNB2, HDHD3, IRF2BP1, TGOLN2, ZMAT2, RFXANK, CACTIN, PKNOX1, ATRX, GDNF, HDAC2, CDCA2,
RPS6KA2, BLOC1S6, SETD1B, NKRF, FLYWCH1, ICE2, TELO2, RAB29, ARHGAP28, BCL9L, ZNF837, RIMKLA, NDE1, REC8, FRS3, PDCD11, GABPB2, INTS4, CPSF6, KDM6B, HNRNPDL, SF3B2, TP53, PGC, RFX7,
BAG4, CARD8, MYBL2, MEPCE, LRRC14, LIFR, ACD, PCNA, RFC4, SHISA2, CCDC181, RAI1, USF1, CSTF1, GTPBP4, ZNF609, CARD19, PDHX, ITGAE, GFOD2, GLYR1, ADCY8, METTL16, SNRPA, FGF5,
CTSB, HSPA6, AAMDC, SPATA32, HEATR1, ACTL9, PPP2R5D, CDKN2A, SCO1, KAZN, PSMA5, BAG6, NOL7, NAXE, TRIM8, HMGN3, CRYL1, ZBTB5, XRCC6, KLHDC3, OSCP1, TXNRD1, ZNF207, STK4, RUNX1,
OIP5, IFT54, PFDN2, WDR3, CDKL3, SSH3, PCNP, ZNF384, ZNF514, DBR1, PI3, RBM22, FOS, GPRIN2, WDR5, HNRNPD, DCAF4, POLR3A, TMEM69, ZNF786, TBC1D12, PLRG1, KLHDC9, PRP4K, ZNF217,
PUS3, NUP88, ANKRD1, CDC26, PAIP1, IL17D, OGFOD2, SETD7, MAST3, SLC10A7, CAND1, KIAA1191, NUDT15, PCGF5, ZNF354B, RNF44, NCOR2, TBX19, TINAGL1, TRIP4, HMGXB3, ARID3B, PLEKHG4B, SOX6, KHDRBS3,
MECP2, ZRANB2, MICAL1, MORF4L2, BAZ2A, ORC3, PDIK1L, SEPHS1, HTATSF1, PUM3, RTRAF, KHDC4, MRM2, NEMP2, EEF1AKMT3, H3-3B, ERGIC1, PM20D2, FAM174C, WDR19, ERCC3, IGFALS, PRPF8, BOD1L1, PASD1,
OGG1, FNBP4, RCOR1, KDM3A, LSM14B, CFAP45, RNF20, GINS3, BCL11A, WASHC4, SGO2, MINDY2, TATDN3, KATNIP, ARHGAP11A, CEP126, PCSK7, RRP8, TFPT, CCDC25, NFKBIE, INTS13, DIDO1, MYBL1, DNAJB4,
TNIP2, APOL6, CCDC18, COG6, EMC10, YJU2, NSRP1, FAM131B, EDC3, DOCK2, SMAD9, GOLIM4, DCAF1, GPBP1, MED8, RUVBL1, GLO1, RNF6, DKC1, SMARCA4, XRN2, ITFG1, ZFP69, TIMMDC1, YOD1,
LTA4H, DZIP1L, ADAM11, ZNF519, MAOB, IL13RA1, PSPC1, TFIP11, TMEM39A, HIC2, RHOBTB1, MNAT1, RNMT, PSME3, CYP4V2, CC2D1A, BRIX1, DENND2B, CRACD, NOP14, ACBD5, FAM193B, RBM19, EIF2B2, MIEN1,
WDR77, KLHL7, THYN1, CSRNP1, CMTR1, ZZZ3, AGA, NIBAN2, MAPK1, FBXL3, NOP53, TAB3, ZNF341, ZRANB3, UBN2, RGS10, PRKAG2, LMTK2, DDX23, MYO18A, VCP, RBM15, CSTF2T, FUBP3, CSRNP3,
LEO1, TAF7, ACAP2, SURF6, SUSD6, FAM131A, MAGEA4, NKAP, ZSCAN30, TERF2IP, SMARCA5, DCPS, PGLS, ABTB3, PSMA1, TNRC6A, GNL3L, CHTF18, LARP4, PPP3CA, IPO5, SEC24C, CIAO2B, CRIPT, NOSIP,
ODR4, SELENBP1, PRSS22, PEG3, HNF1B, ILRUN, LOXL2, RBL1, IL18, NPPC, PEX14, PSME3IP1, NTSR1, HAVCR2, FOSL1, BEND7, IDH3G, PHACTR2, PRPF40B, LRGUK, ZC3H11A, FAAP100, SYTL4, MAPK3, XPC,
ZNF875, SPATS2L, ID2, TOX4, DHPS, KCTD9, NSMCE1, SAP30BP, NOL4L, SNRNP40, CCM2, KLF5, SUPT16H, MAGED2, KDM3B, TTC33, NFIA, ENTREP3, ARL2BP, PLCB3, BTBD10, ANKZF1, ZNF32, ABI2, BCL9,
NAT9, NFYC, YBX2, HOXA3, SNRNP200, DNAJC17, PNN, YDJC, SUFU, PHYHD1, MSL3, MED12L, MED6, PPP4R1, TTC5, MORN3, MED18, BCL7C, HP1BP3, PDE7B, CCNJL, BMF, SPOCK2, SIX4, SRSF3,
INO80C, SF3A2, ESR2, THG1L, ACYP2, NT5C3A, USP5, URB2, MED28, EED, SENP2, RNF216, CASZ1, SCAMP2, RMND5A, TFAP2A, NECAB1, METTL1, CDC5L, UPP2, ZNF146, TAF4, SUSD1, TSSC4, ARID2

Link: http://purl.obolibrary.org/obo/GO_0005634
